Kinase: DAPK1 (death associated protein kinase 1)
Species: Homo sapiens
Database: KEA3, STRING library
Content: functional partners from STRING

Associated proteins (1211):
A1BG-AS1, AAK1, AATF, ABCG2, ABHD1, ABL1, ACACB, ACCS, ACCSL, ACIN1, ACTB, ACTC1, ACTG1, ACTN1, ACTN2, ACTN3, ACTN4, ADA2, ADAM19, ADAM23, ADAM28, ADAM9, ADCK1, ADCY8, ADGB,
ADORA2B, AGMAT, AGXT, AGXT2, AIF1, AIF1L, AIFM2, AKT1, ALG2, ALX1, ALX4, AMBRA1, ANG, ANKRD45, ANKRD9, ANXA5, AOX1, APAF1, APBA1, APBA2, APBA3, APC, API5, APOE, APP,
AQR, AR, ARAP3, ARF1, ARF3, ARF4, ARF5, ARF6, ARHGAP31, ARID2, ARL1, ARL10, ARL11, ARL13B, ARL14, ARL15, ARL16, ARL17A, ARL17B, ARL3, ARL4A, ARL4C, ARL4D, ARL5A, ARL5B,
ARL5C, ARL6, ARL8A, ARL8B, ARL9, ARPP19, ARRDC1, ARRDC2, ARRDC3, ARRDC4, ARRDC5, ATCAY, ATF4, ATF5, ATF6, ATG10, ATG101, ATG12, ATG13, ATG14, ATG16L1, ATG16L2, ATG2B, ATG3, ATG4B,
ATG4C, ATG4D, ATG5, ATG7, ATG9A, ATM, ATP2A1, ATP2A2, ATP2A3, ATP2B4, ATP2C1, ATP2C2, ATR, ATRX, AVEN, BACE2, BAD, BAG1, BAG3, BAG4, BAK1, BAX, BCL10, BCL11B, BCL2,
BCL2A1, BCL2L1, BCL2L10, BCL2L11, BCL2L2, BCL6, BDH1, BDNF, BECN1, BFAR, BID, BIK, BIN1, BIRC2, BIRC3, BIRC5, BIRC6, BIRC8, BMP2K, BNIP1, BNIP2, BNIP3, BNIP3L, BNIPL, BRCA1,
BRCA2, BRD2, BRINP1, BRINP2, BSN, BTBD1, BTBD17, BTBD2, BTBD3, BTBD6, C12orf71, C9orf50, CABP1, CABP2, CABP4, CABP5, CABP7, CACNA1G, CACNA2D3, CADM1, CADPS, CADPS2, CALB1, CALB2, CALCA,
CALD1, CALM1, CALM2, CALM3, CALML3, CALML4, CALML5, CALML6, CALN1, CAMK2G, CAMKK1, CAMKK2, CAMTA1, CAMTA2, CAPN1, CAPN10, CAPN11, CAPN12, CAPN13, CAPN14, CAPN15, CAPN2, CAPN3, CAPN5, CAPN6,
CAPN7, CAPN8, CAPN9, CAPZA2, CARD10, CARD6, CARD8, CASK, CASP1, CASP10, CASP14, CASP2, CASP3, CASP4, CASP5, CASP6, CASP7, CASP8, CASP9, CAT, CAVIN3, CBL, CCNA1, CCNA2, CCNB1,
CCND1, CCND2, CCNDBP1, CCNE1, CD22, CD2AP, CD34, CD38, CD40, CD40LG, CD44, CD5, CD70, CDAN1, CDC20, CDC25A, CDC25B, CDC25C, CDC37, CDC42, CDC7, CDH1, CDH13, CDH17, CDH4,
CDK1, CDK2, CDK4, CDK6, CDKN1A, CDKN1B, CDKN1C, CDKN2A, CDKN2B, CDKN3, CDO1, CDX1, CDX2, CEBPB, CETN1, CETN2, CETN3, CFL1, CFL2, CFLAR, CHD7, CHD9, CHEK2, CHFR, CHP1,
CHP2, CHRNB2, CIB1, CIB2, CIB3, CIB4, CIDEA, CIDEB, CIDEC, CIP2A, CISD2, CLCA1, CLHC1, CLTC, CLTCL1, CLU, CLUL1, CLXN, CMTM3, CNMD, CNOT7, COA8, COL1A2, COL28A1, COL4A1,
COP1, COPS5, CORO1C, CPLANE2, CPLX1, CRADD, CREB1, CREB3, CREB3L2, CREB3L3, CREB3L4, CTDNEP1, CTDP1, CTDSP1, CTDSP2, CTDSPL, CTDSPL2, CTNNB1, CUL3, CXCL14, CXCL8, CYCS, CYLD, DAB2IP, DAP,
DAPK2, DAPK3, DAXX, DCAF17, DCC, DCTN5, DDIT3, DEPTOR, DFFA, DFFB, DGKA, DGKB, DGKG, DGKI, DGKZ, DHODH, DHTKD1, DIABLO, DICER1, DIRAS1, DIRAS2, DIRAS3, DKK3, DLC1, DLEC1,
DLG1, DLG2, DLG3, DLG4, DMC1, DNAJC15, DNAJC27, DNMT1, DNMT3A, DNMT3B, DNMT3L, DPYS, DRAM1, DRC8, DSTN, DTNBP1, DUSP1, DUSP14, DUSP18, DUSP21, DUSP5, DVL1, E2F1, E2F2, E2F3,
EBF3, EBF4, ECT2L, EDNRB, EEF1G, EEF2, EFCAB11, EFCAB13, EFCAB3, EFCAB6, EFCAB7, EFCAB8, EFCAB9, EFEMP1, EFNA5, EGF, EGFR, EGLN3, EHBP1, EHBP1L1, EIF2B3, ELAPOR2, ELOVL2, EMP3, ENTPD7,
EP300, EPB41L3, EPRS1, EPS15, EPS15L1, ERAL1, ERAS, ERBB2, ERCC1, ERN1, ERP44, ESR1, ESR2, EVI5L, EYA4, EZH2, F2RL3, FAAP24, FADD, FANCF, FAS, FASLG, FASN, FAU, FBXO16,
FBXO24, FBXW10, FBXW10B, FBXW2, FBXW7, FBXW8, FBXW9, FGF12, FGFR3, FHIT, FHL2, FKBP1C, FKBP7, FKBP8, FLII, FLNC, FN1, FOS, FOXO3, FRZB, G2E3, GABARAPL1, GABARAPL2, GADD45A, GADD45B,
GAK, GALR1, GALR2, GAPDH, GAPDHS, GART, GATA4, GATA5, GDF15, GDNF, GEM, GHDC, GLDC, GLIPR2, GLS2, GNA12, GNA13, GNAI1, GNAI3, GNS, GOLM1, GPC3, GPM6B, GPN2, GREM1,
GRIA1, GRIA2, GRIN1, GRIN2A, GRIN2B, GRIN2C, GRIN2D, GRM3, GSR, GSTP1, GUCA1A, GUCA1B, GUCA1C, H2BC21, H3-3A, H3-3B, H3-7, H3C1, H3C10, H3C11, H3C12, H3C2, H3C7, H3C8, H4C1,
H4C11, H4C12, H4C13, H4C14, H4C15, H4C16, H4C2, H4C3, H4C4, H4C5, H4C6, H4C8, H4C9, HCN3, HDAC1, HDAC2, HDAC6, HECW2, HELLS, HERC1, HES5, HFE, HIC1, HLTF, HMCN1,
HMCN2, HMGB1, HMGCR, HORMAD1, HORMAD2, HOXA10, HOXA11, HOXA5, HOXA7, HOXA9, HOXB7, HOXC9, HPCA, HPCAL1, HPCAL4, HPGDS, HRAS, HRK, HS3ST2, HS3ST3B1, HSF1, HSF2, HSF4, HSFX1, HSFX2,
HSP90AA1, HSPA5, HSPBP1, HTATIP2, HTT, ID4, IDE, IDH1, IFI30, IFNG, IFNW1, IGF2, IGFBP3, IGHV4-38-2, IKBKG, IKZF3, IL10, IL21R, IL36B, IL6, ILK, INS, INTS10, IRF8, IRGM,
IRX1, ITPKA, ITPKB, ITPKC, ITPR1, ITPR3, IVNS1ABP, JPH3, JUN, KALRN, KATNAL2, KCNAB3, KCNH5, KCNH8, KCNIP1, KCNIP2, KCNIP3, KCNIP4, KIF17, KIF1A, KLF10, KLF4, KLF8, KLHL2, KLHL20,
KLHL22, KLK10, KLK3, KLLN, KRAS, KRIT1, KRTAP19-2, KYNU, LAMA3, LAMA4, LAMB3, LAMC2, LARS2, LHFPL4, LIG4, LIN7A, LIN9, LITAF, LMF2, LMX1A, LNX1, LOX, LRGUK, LRRFIP2, LRRK1,
LRRK2, LSM2, LTBR, MAGEA1, MAGEA3, MAGI3, MAL, MAP1B, MAP1LC3B, MAP1LC3C, MAP2K1, MAP2K2, MAP2K5, MAP3K1, MAP3K14, MAPK1, MAPK11, MAPK12, MAPK13, MAPK14, MAPK15, MAPK3, MAPK4, MAPK6, MAPK7,
MAPK8, MAPT, MARCHF5, MBD4, MBOAT1, MCF2, MCL1, MCM3, MCM7, MDM2, MECP2, MED1, MEF2A, MEF2B, MEF2C, MEF2D, MEIS1, MFHAS1, MGMT, MIB1, MLH1, MMP13, MMP9, MOB3C, MRAS,
MRPL13, MRPS22, MSH2, MSMB, MT1G, MTHFR, MTMR14, MTOR, MUS81, MYC, MYCBP2, MYCN, MYD88, MYL1, MYL10, MYL11, MYL12A, MYL12B, MYL2, MYL3, MYL4, MYL5, MYL6, MYL6B, MYL7,
MYL9, MYLK, MYO18B, MYO1B, MYO1D, MYO3A, MYOD1, MYOZ3, MYT1, NAB2, NAIF1, NBR1, NCALD, NCS1, NDFIP2, NDRG2, NDUFA9, NDUFV1, NEDD9, NEFM, NELL1, NEUROG1, NF1, NID2, NISCH,
NKAPL, NLRP8, NMRK1, NMRK2, NOD1, NOL3, NOTCH1, NR3C1, NRAS, NTN1, NTN5, NTRK1, NUBP1, NUDC, NUP155, NUP160, OCM, OCM2, OGT, OPA1, OPCML, OSR2, OTUB1, P2RX7, PAM,
PARP1, PASK, PATJ, PAWR, PAX1, PAX5, PCDH10, PCDH17, PCDH20, PCDHGA11, PDCD10, PDCD6, PDLIM4, PDLIM5, PDP1, PDP2, PDS5B, PEA15, PEG3, PERP, PGAM5, PGR, PI3, PICALM, PIGO,
PIK3AP1, PIK3C2B, PIK3C2G, PIK3C3, PIK3CA, PIK3CG, PIK3R4, PIN1, PIP5K1A, PIP5K1C, PITX2, PKM, PLAAT1, PLAGL1, PLCB1, PLD2, PLEK, PLEKHF1, PLK1, PMAIP1, PNMA8B, PNPO, PNPT1, POPDC1, POU3F1,
POU4F2, PPEF1, PPEF2, PPM1D, PPP1CA, PPP1CB, PPP1CC, PPP1R11, PPP1R13B, PPP1R14A, PPP2CA, PPP2CB, PPP2R1A, PPP2R1B, PPP2R2A, PPP2R2D, PPP2R3A, PPP2R5A, PPP3CA, PPP3CB, PPP3CC, PPP3R1, PPP3R2, PPP4C, PPP5C,
PPP5D1P, PPP6C, PPTC7, PRDM14, PRDM2, PRDX1, PRDX2, PRDX3, PRDX4, PRKACG, PRKAG2, PRKD1, PRKN, PROK2, PRR15, PRSS12, PRSS21, PRSS33, PSEN1, PSEN2, PSMC3IP, PSMD3, PTAFR, PTCH1, PTEN,
PTGS2, PTK7, PTPA, PTPN6, PTPRO, PVALB, PYCARD, RAB11A, RAB11B, RAB12, RAB14, RAB20, RAB25, RAB2A, RAB2B, RAB39A, RAB39B, RAB3IL1, RAB3IP, RAB40A, RAB42, RAB4A, RAB4B, RAB7A, RAB7B,
RABGEF1, RABL2A, RABL2B, RAC1, RAC2, RAC3, RAD1, RAD17, RAD50, RAD51, RAD51C, RAD54B, RAD54L, RAD9B, RALA, RALB, RALGPS2, RAP1A, RAP1B, RAP2A, RAP2B, RAP2C, RAPH1, RARB, RARRES1,
RASAL3, RASD1, RASD2, RASGRF2, RASL10A, RASL10B, RASL11A, RASL11B, RASL12, RASSF1, RASSF2, RASSF5, RB1, RB1CC1, RBP1, RCVRN, RECK, REM1, REM2, REPS2, RERG, RERGL, RFC2, RFC5, RHBDL3,
RHEB, RHEBL1, RHOA, RHOB, RHOBTB1, RHOBTB2, RHOBTB3, RHOC, RHOD, RHOF, RHOG, RHOH, RHOJ, RHOQ, RHOT1, RHOT2, RHOU, RHOV, RIGI, RIOK3, RIPK2, RIPK3, RIT1, RIT2, RND1,
RND2, RND3, RNF17, RNF180, ROBO1, RPH3AL, RPL13A, RPRD1B, RPRM, RPS6, RPS6KB1, RPTOR, RRAD, RRAS, RRAS2, RRM1, RUBCN, RUBCNL, RUNX3, S100A2, SALL3, SASH3, SCARB1, SCARB2, SCGB3A1,
SCGN, SDHC, SEPTIN9, SERPINB5, SESN2, SEZ6L, SFN, SFRP1, SFRP2, SFRP4, SFRP5, SH3GLB1, SHOX2, SIGLEC1, SIL1, SIRT1, SIRT5, SLC17A7, SLC20A1, SLC22A23, SLC25A12, SLC2A10, SLC2A12, SLC2A13, SLC2A6,
SLC2A8, SLC30A7, SLC32A1, SLC35B1, SLC35F3, SLC5A8, SLIT2, SLIT3, SMAD2, SMAD3, SMAD4, SMARCA1, SMARCA2, SMARCA4, SNCA, SNCG, SND1, SOCS1, SOCS2, SOCS3, SORCS1, SORL1, SOS1, SOX1, SP1,
SPATA19, SPATA21, SPEN, SPINT2, SPO11, SPON1, SPOP, SPOPL, SPSB1, SQSTM1, SRC, SRF, SRRM1, SSBP2, ST13, STAB1, STAB2, STAT1, STAT3, STAT5A, STK11, STX10, STX1A, STX6, STX8,
SUB1, SULF1, SVIL, SYK, SYN1, SYN2, SYN3, SYNCRIP, SYNPO2, SYNRG, TAFA4, TANGO6, TCERG1, TCF21, TDRD1, TDRD12, TDRD15, TDRD5, TDRD6, TDRD7, TEF, TERT, TESC, TET1, TET2,
TFPI2, TGFBR1, TGFBR2, THAP1, THBS1, THNSL2, THTPA, TIMELESS, TIMM50, TIMP2, TIMP3, TKTL1, TMEFF2, TMEM106B, TMEM74, TMOD3, TNF, TNFAIP3, TNFRSF10A, TNFRSF10B, TNFRSF10C, TNFRSF11B, TNFRSF1A, TNFRSF1B, TNFRSF21,
TNFRSF25, TNFRSF9, TNFSF10, TNFSF14, TNFSF8, TNNC1, TNNC2, TNS1, TOX3, TP53, TP53BP2, TP53INP1, TP63, TP73, TPD52, TPM1, TPM2, TPM3, TPM4, TRADD, TRAF2, TRAF3, TRAF6, TRAF7, TRIAP1,
TRIM16L, TRIM23, TRIM24, TRIML2, TRIP13, TRPM7, TSC1, TSC2, TSHR, TTBK2, TTLL3, TTN, TUBB6, TUSC3, TWF1, TWIST1, TWSG1, TXNIP, UBAP2L, UBC, UBLCP1, UBQLN1, UBQLN4, UBR4, UCHL1,
UHRF1, ULK1, ULK2, UNC5A, UNC5B, UNC5C, UNC5D, USP10, USP32, UVRAG, VAMP8, VDAC1, VEGFA, VIM, VPS37C, VPS41, VRK1, VSNL1, WDR86, WDTC1, WIF1, WIPI1, WIPI2, WT1, WWOX,
XAF1, XBP1, XIAP, YWHAB, YWHAE, YWHAG, YWHAH, YWHAQ, YWHAZ, ZBTB33, ZBTB47, ZEB1, ZFYVE1, ZIC4, ZIK1, ZMYND10, ZNF132, ZNF154, ZNF180, ZNF215, ZNF256, ZNF382, ZNF443, ZNF454, ZNF471,
ZNF502, ZNF512B, ZNF628, ZNF652, ZNF676, ZNF677, ZNF786, ZNF804B, ZNF84, ZSCAN12, ZSCAN18
